PD233491
Homo sapiens, Probes & Drugs

Targets (10):
- GLA (galactosidase alpha): biochemical pActivity 4.65
- KDM4E (lysine demethylase 4E): biochemical pActivity 5.5
- ALDH1A1 (aldehyde dehydrogenase 1 family member A1): biochemical pActivity 4.55
- HSD17B10 (hydroxysteroid 17-beta dehydrogenase 10): biochemical pActivity 4.5
- GAA (alpha glucosidase): biochemical pActivity 4.7
- HPGD (15-hydroxyprostaglandin dehydrogenase): biochemical pActivity 5.5
- CASP1 (caspase 1): biochemical pActivity 5.0
- LEF: biochemical pActivity 5.1
- CASP7 (caspase 7): biochemical pActivity 5.0
- RORC (RAR related orphan receptor C): biochemical pActivity 4.45
